G-quadruplex DNA binding
Gallus gallus, Gene Ontology annotations

Binding to G-quadruplex DNA structures, in which groups of four guanines adopt a flat, cyclic Hoogsteen hydrogen-bonding arrangement known as a guanine tetrad. The stacking of guanine tetrads results in G-quadruplex DNA structures. G-quadruplex DNA can form under physiological conditions from some G-rich sequences, such as those found in telomeres, immunoglobulin switch regions, gene promoters, fragile X repeats, and the dimerization domain in the human immunodeficiency virus (HIV) genome.

Identifier: GO:0051880
Synonyms: G quadruplex DNA binding; G quartet DNA binding; G-DNA binding; G-quartet DNA binding; quadruplex DNA binding; tetraplex DNA binding
Parent terms: is a DNA binding
Child terms with annotated genes: telomeric G-quadruplex DNA binding (2)
Aspect: molecular function
Evidence codes: IBA biological aspect of ancestor; IEA electronic annotation

Genes annotated directly (2):
- DHX36 (DEAH-box helicase 36): enables, IBA; IEA
- RAD50 (RAD50 double strand break repair protein): enables, IBA

Genes annotated directly: enables, IEA (5):
DDX11 CNBP LONP1 BLM WRN
